POU6F1 (Homo sapiens): relations recorded in curated interaction databases

POU6F1 interacts with ACOT7 (IntAct/BioGRID) [PMID 32296183]; ERBB2 (IntAct/BioGRID) [PMID 31980649]; IFNA8 (IntAct) [PMID 33179750]; NFYC (IntAct/BioGRID) [PMID 32296183].